# histone H3K4 deacetylase activity, NAD-dependent

Organism: Aspergillus nidulans FGSC A4
Source: Gene Ontology annotations
Aspect: molecular function
Evidence codes: IEA electronic annotation

Catalysis of the reaction: histone H3 N6-acetyl-L-lysine (position 14) + NAD+ + H2O = histone H3 L-lysine (position 14) + 2''-O-acetyl-ADP-D-ribose + nicotinamide. This reaction transfers an acetyl group attached to a lysine residue in H3K4 to NAD, producing nicotinamide.

Genes annotated directly (1):
- AN10449: enables, IEA

Identifier: GO:0141222
Parent terms: is a histone deacetylase activity, NAD-dependent; is a histone H3K deacetylase activity
